Compound: PD046711
Species: Homo sapiens
Database: Probes & Drugs

Targets (7):
- HTR1A (5-hydroxytryptamine receptor 1A): biochemical pActivity 5.55
- HTR1B (5-hydroxytryptamine receptor 1B): biochemical pActivity 5.55
- HTR1D (5-hydroxytryptamine receptor 1D): biochemical pActivity 5.55
- HTR1F (5-hydroxytryptamine receptor 1F): biochemical pActivity 5.55
- HTR2A (5-hydroxytryptamine receptor 2A): biochemical pActivity 5.33
- HTR2B (5-hydroxytryptamine receptor 2B): biochemical pActivity 5.33
- HTR2C (5-hydroxytryptamine receptor 2C): biochemical pActivity 5.83
